Morphological abnormality of the pyramidal tract
Homo sapiens, DisGeNET, all sources

UMLS: C4021761
Class: Anatomical Abnormality

Score 0.1 to 0.3 (18):
DPYS, KCNC3, MAPT, ATXN8OS, SLC2A1, SLC6A3, GAN, PLA2G6, PRKRA, AIFM1, VAPB, SLC25A15, TREX1, ATXN10, L2HGDH, CTC1, SLC19A3, ATXN8
